Organism: Homo sapiens
Source: miEAA, GO Annotations indirect mature

microRNAs (47):
- hsa-let-7a-5p
- hsa-miR-1-3p
- hsa-miR-103b
- hsa-miR-10b-5p
- hsa-miR-1226-5p
- hsa-miR-124-3p
- hsa-miR-1304-5p
- hsa-miR-139-5p
- hsa-miR-148b-3p
- hsa-miR-155-5p
- hsa-miR-17-5p
- hsa-miR-185-5p
- hsa-miR-19a-3p
- hsa-miR-203a-3p
- hsa-miR-30c-5p
- hsa-miR-3126-5p
- hsa-miR-3194-3p
- hsa-miR-335-5p
- hsa-miR-373-3p
- hsa-miR-375-3p
- hsa-miR-422a
- hsa-miR-4510
- hsa-miR-4533
- hsa-miR-4747-5p
- hsa-miR-484
- hsa-miR-490-5p
- hsa-miR-5196-5p
- hsa-miR-548an
- hsa-miR-558
- hsa-miR-5691
- hsa-miR-584-3p
- hsa-miR-603
- hsa-miR-6127
- hsa-miR-6129
- hsa-miR-6130
- hsa-miR-6133
- hsa-miR-6728-3p
- hsa-miR-6734-5p
- hsa-miR-6805-3p
- hsa-miR-6828-3p
- hsa-miR-6834-5p
- hsa-miR-6875-5p
- hsa-miR-7-5p
- hsa-miR-767-3p
- hsa-miR-8080
- hsa-miR-8485
- hsa-miR-9500

microRNA set: cardiac muscle cell contraction (GO:0086003)
